GO Molecular Function Annotations 2023
Organism: Homo sapiens
Source: Harmonizome
curated annotations of genes with molecular functions

histone H3K27 methyltransferase activity: EHMT1, EHMT2, EZH1, EZH2, JARID2
  Catalysis of the reaction: S-adenosyl-L-methionine + histone H3 L-lysine (position 27) = S-adenosyl-L-homocysteine + histone H3 N6-methyl-L-lysine (position 27). This reaction is the addition of a methyl group onto lysine at position 27 of the histone H3 protein. (Gene Ontology, GO_0046976)
single-stranded 3'-5' DNA helicase activity: DHX9, HELQ, MCM6
histone H3K9 trimethyltransferase activity: SETDB1
fatty acid amide hydrolase activity: FAAH, FAAH2, NAAA
  Catalysis of the hydrolysis of a fatty acid amide to yield a fatty acid. (Gene Ontology, GO_0017064)
folic acid transmembrane transporter activity: PDPN, SLC19A1, SLC19A2, SLC25A32, SLC46A1
  Enables the directed movement of folic acid (pteroylglutamic acid) into, out of or within a cell, or between cells. Folic acid is widely distributed as a member of the vitamin B complex and is essential for the synthesis of purine and pyrimidines. (Gene Ontology, GO_0008517)
dimethylglycine dehydrogenase activity: DMGDH
  Catalysis of the reaction: N,N-dimethylglycine + electron-transfer flavoprotein + H2O = sarcosine + formaldehyde + reduced electron-transfer flavoprotein. (Gene Ontology, GO_0047865)
endoplasmic reticulum signal peptide binding: SRP54
  Interacting selectively and non-covalently with an endoplasmic reticulum signal peptide, a specific peptide sequence that acts as a signal to localize the protein within the endoplasmic reticulum. (Gene Ontology, GO_0030942)
ferrous iron transmembrane transporter activity: SLC11A2, SLC25A28, SLC25A37, SLC40A1
  Catalysis of the transfer of ferrous iron (Fe(II) or Fe2+) ions from one side of a membrane to the other. (Gene Ontology, GO_0015093)
RNA ligase (ATP) activity: RLIG1, RTCB
  Catalysis of the reaction: ATP + ribonucleotide(n) + ribonucleotide(m) = AMP + diphosphate + ribonucleotide(n+m). (Gene Ontology, GO_0003972)
histone H3R3 demethylase activity: JMJD6
  Catalysis of the removal of a methyl group from arginine at position 3 of the histone H4 protein. (Gene Ontology, GO_0033749)
histone H3R17 methyltransferase activity: CARM1, METTL23
  Catalysis of the reaction: S-adenosyl-L-methionine + (histone H3)-arginine (position 17) = S-adenosyl-L-homocysteine + (histone H3)-N-methyl-arginine (position 17). This reaction is the addition of a methyl group to arginine at position 17 of histone H3. (Gene Ontology, GO_0035642)
histone H3K9 deacetylase activity: HDAC9, SIRT1, SIRT6
  Catalysis of the reaction: histone H3 N6-acetyl-L-lysine (position 9) + H2O = histone H3 L-lysine (position 9) + acetate. This reaction represents the removal of an acetyl group from lysine at position 9 of the histone H3 protein. (Gene Ontology, GO_0032129)
guanine transmembrane transporter activity: SLC29A1, SLC29A2, SLC29A3, SLC43A3
calcitonin family binding: CALCR, CALCRL, RAMP1, RAMP2
  Interacting selectively and non-covalently with any member of the calcitonin family (e.g. adrenomedullin, adrenomedullin 2 (intermedin), amylin, calcitonin and calcitonin gene-related peptides (CGRPs)). (Gene Ontology, GO_0097644)
histone H3K23 acetyltransferase activity: KAT7
rRNA (pseudouridine) methyltransferase activity: EMG1
  Catalysis of the transfer of a methyl group from S-adenosyl-L-methionine to a pseudouridine residue in an rRNA molecule. (Gene Ontology, GO_0070037)
nucleic acid transmembrane transporter activity: SIDT1, SIDT2
  Catalysis of the transfer of nucleic acids from one side of a membrane to the other. Nucleic acids are single or double-stranded polynucleotides involved in the storage, transmission and transfer of genetic information. (Gene Ontology, GO_0051032)
butyryl-CoA dehydrogenase activity: ACADS
  Catalysis of the reaction: butanoyl-CoA + electron-transfer flavoprotein = 2-butenoyl-CoA + reduced electron-transfer flavoprotein. (Gene Ontology, GO_0004085)
G protein-coupled GABA receptor activity: GABBR1, GABBR2, GPR156
  Combining with the amino acid gamma-aminobutyric acid (GABA, 4-aminobutyrate) and transmitting the signal across the membrane by activating an associated G-protein; promotes the exchange of GDP for GTP on the alpha subunit of a heterotrimeric G-protein complex. (Gene Ontology, GO_0004965)
carnitine O-palmitoyltransferase activity: CPT1A, CPT1B, CPT1C, CPT2
  Catalysis of the reaction: palmitoyl-CoA + L-carnitine = CoA + L-palmitoylcarnitine. (Gene Ontology, GO_0004095)
L-leucine transmembrane transporter activity: SLC38A9, SLC3A2, SLC43A1, SLC43A2, SLC7A5, SLC7A8
  Catalysis of the transfer of L-leucine from one side of a membrane to the other. L-leucine is 2-amino-4-methylpentanoic acid. (Gene Ontology, GO_0015190)
DNA ligase (ATP) activity: LIG4
  Catalysis of the reaction: ATP + deoxyribonucleotide(n) + deoxyribonucleotide(m) = AMP + diphosphate + deoxyribonucleotide(n+m). (Gene Ontology, GO_0003910)
carnitine O-octanoyltransferase activity: CROT
  Catalysis of the reaction: (R)-carnitine + octanoyl-CoA = (S)-octanoylcarnitine + CoA. (Gene Ontology, GO_0008458)
histone H4K12 methyltransferase activity: HEMK2
succinate-hydroxymethylglutarate CoA-transferase activity: SUGCT
  Catalysis of the reaction: (S)-3-hydroxy-3-methylglutarate + succinyl-CoA = 3-hydroxy-3-methyl-glutaryl-CoA + succinate. (Gene Ontology, GO_0047369)
adenine transmembrane transporter activity: SLC25A4, SLC25A5, SLC29A1, SLC29A2, SLC43A3
  Catalysis of the transfer of adenine, 6-aminopurine, from one side of a membrane to the other. (Gene Ontology, GO_0015207)
potassium channel inhibitor activity: CAV1, CAV3, ENSA, NEDD4L, RASA1
  Stops, prevents, or reduces the activity of a potassium channel. (Gene Ontology, GO_0019870)
L-gulonate 3-dehydrogenase activity: CRYL1
  Catalysis of the reaction: L-gulonate + NAD(+) = 3-dehydro-L-gulonate + H(+) + NADH. (Gene Ontology, GO_0050104)
high-affinity sodium:dicarboxylate symporter activity: SLC13A3
  Catalysis of the transfer of a solute or solutes from one side of a membrane to the other according to the reaction: dicarboxylate(out) + Na+(out) = dicarboxylate(in) + Na+(in). In high-affinity transport the transporter is able to bind the solute even if it is only present at very low concentrations. (Gene Ontology, GO_0015362)
histone H3T11 kinase activity: CHEK1, PKN1
  Catalysis of the transfer of a phosphate group to the threonine-11 residue of the N-terminal tail of histone H3. (Gene Ontology, GO_0035402)
